Organism: Homo sapiens
Source: DGIdb

Targets (9):
- HLA-C (major histocompatibility complex, class I, C): PharmGKB
- HLA-DRB1 (major histocompatibility complex, class II, DR beta 1): PharmGKB
- HLA-DQA1 (major histocompatibility complex, class II, DQ alpha 1): PharmGKB
- HLA-B (major histocompatibility complex, class I, B): PharmGKB
- HLA-A (major histocompatibility complex, class I, A): PharmGKB
- HLA-DRA (major histocompatibility complex, class II, DR alpha): PharmGKB
- NR1I2 (nuclear receptor subfamily 1 group I member 2): PharmGKB
- ST6GAL1 (ST6 beta-galactoside alpha-2,6-sialyltransferase 1): PharmGKB
- HLA-DQB1 (major histocompatibility complex, class II, DQ beta 1): PharmGKB

Compound: FLOXACILLIN
